Organism: Homo sapiens
Source: Harmonizome dataset DisGeNET Gene-Disease Associations
Set type: disease
Association: gene-disease associations curated from genetic association studies
Measurement: genetic association by data aggregation from genome-wide association and other genetic association studies

Genes (11):
IL1RN, TG, CRP, TPO, HAMP, TNF, HLA-B, TSHR, SMUG1, RPS19, GUSB

Gene set: Subacute Thyroiditis
Link: https://www.disgenet.org/browser/0/1/0/C0040149
